Organism: Homo sapiens
Source: DGIdb

Targets (4):
- BAZ2B (bromodomain adjacent to zinc finger domain 2B): DTC
- KDM4A (lysine demethylase 4A): DTC
- SMAD3 (SMAD family member 3): DTC
- TARDBP (TAR DNA binding protein): DTC

Compound: SJ000117447
